Organism: Homo sapiens
Source: Harmonizome dataset GO Biological Process Annotations 2025
Set type: biological process
Association: gene-biological process associations from curated gene annotations
Measurement: association by literature curation

Genes (15):
PLA2G6, PAFAH1B1, SELENOI, NCEH1, PLAAT3, AGPS, PEX7, AGMO, LIPE, TMEM86B, DHRS7B, GNPAT, PEDS1, FAR1, PLA2G7

Gene set: ether lipid metabolic process
The chemical reactions and pathways involving ether lipids, lipids that contain (normally) one lipid alcohol in ether linkage to one of the carbon atoms (normally C-1) of glycerol. (Gene Ontology, GO_0046485)
Link: http://amigo.geneontology.org/amigo/term/GO:0046485
